# negative regulation of mast cell activation

Organism: Bos taurus
Source: Gene Ontology annotations
Aspect: biological process
Evidence codes: IEA electronic annotation

Any process that stops, prevents, or reduces the frequency, rate, or extent of mast cell activation.

Genes annotated directly (1):
- CD84 (CD84 molecule): involved in, IEA

Further genes annotated to more specific terms (2):
ENPP3, FER

Identifier: GO:0033004
Parent terms: is a negative regulation of leukocyte activation; is a regulation of mast cell activation
Regulates: negatively regulates mast cell activation
Child terms with annotated genes: negative regulation of mast cell activation involved in immune response (2)
